Organism: Drosophila melanogaster
Source: Alliance of Genome Resources curated wild-type expression

Genes expressed here (1):
- acj6 (abnormal chemosensory jump 6): (adult stage, in situ reporter) PMID:20808769

Structure: adult antennal lobe projection neuron DC1 adPN
Adult uniglomerular antennal lobe projection neuron of the ALad1 lineage whose dendrites mainly innervate antennal lobe glomerulus DC1. It is born from the 11th division of neuroblast ALad1 during embryogenesis (Yu et al., 2010). There is one of these per hemisphere, it fasciculates with the medial antennal lobe tract and it is cholinergic (Bates et al., 2020). Its boutons in the mushroom body calyx are widely distributed, mostly within the dorsal half (Li et al., 2020). It is the only uniglomerular projection neuron to receive input in DC1 (Li et al., 2020).
Identifier: FBbt:00067014
Synonyms: DC1 adPN; DC1_adPN
Parent terms: is a persistent antennal lobe projection neuron; is a adult olfactory projection neuron; is a antennal lobe projection neuron to mushroom body; is a adult antennal lobe projection neuron to lateral horn; is a adult cholinergic neuron; is a adult uniglomerular antennal lobe projection neuron adPN
